TTT Hsp90 cochaperone complex
Saccharomyces cerevisiae S288C, Gene Ontology annotations

A Hsp90 cochaperone complex acting as an adapter between Hps90 and its substrates, members of the PIKK kinase family.

Identifier: GO:0110078
Synonyms: Tel2-Tti1-Tti2; TELO2-TTI1-TTI2; Triple T complex; TTT complex
Parent terms: is a protein-containing complex
Aspect: cellular component
Evidence codes: HDA high-throughput direct assay; IEA electronic annotation; IPI physical interaction

Genes annotated directly (7):
- RVB1 (RuvB family ATP-dependent DNA helicase pontin): part of, HDA PMID:19040720
- RVB2 (RuvB family ATP-dependent DNA helicase reptin): part of, HDA PMID:19040720
- TRA1 (histone acetyltransferase TRA1): part of, HDA PMID:19040720
- TEL2 (Tel2p): part of, HDA PMID:19040720; IPI PMID:20801936
- ASA1 (Asa1p): part of, HDA PMID:19040720
- TTI2 (Tti2p): part of, HDA PMID:19040720; IPI PMID:20801936; IEA
- TTI1 (Tti1p): part of, HDA PMID:19040720; IPI PMID:20801936
